Organism: Homo sapiens
Source: Gene Ontology annotations
Aspect: biological process
Evidence codes: IBA biological aspect of ancestor; IDA direct assay; NAS non-traceable author statement; TAS traceable author statement

Genes annotated directly (10):
- CSF2 (colony stimulating factor 2): involved in, IDA PMID:18692472
- IL2 (interleukin 2): involved in, NAS PMID:22446627
- JAK2 (Janus kinase 2): involved in, IDA PMID:18692472
- IL2RB (interleukin 2 receptor subunit beta): involved in, NAS PMID:22446627
- IL5RA (interleukin 5 receptor subunit alpha): involved in, TAS PMID:1732409
- BST2 (bone marrow stromal cell antigen 2): acts upstream of or within, TAS PMID:7607676
- IL2RA (interleukin 2 receptor subunit alpha): involved in, NAS PMID:22446627
- CSF2RA (colony stimulating factor 2 receptor subunit alpha): involved in, IDA PMID:18692472
- CSF2RB (colony stimulating factor 2 receptor subunit beta): involved in, IDA PMID:18692472; IBA
- IL2RG (interleukin 2 receptor subunit gamma): involved in, NAS PMID:22446627

Complexes and other annotated entities (2):
- Granulocyte-macrophage colony-stimulating factor-receptor complex: involved in, IDA PMID:18692472
- Interleukin-2 receptor-ligand complex: involved in, NAS PMID:22446627

Further genes annotated to more specific terms (125):
IGF2, IL1A, IL12A, XCL1, IL1B, HHLA2, TNFSF9, MAPK3, RASAL3, CD28, HLA-DPB1, FCRL3, CHRNB2, IL12RB1, CD70, VCAM1, LILRB2, IGFBP2, HAVCR2, IGF1, CD74, HLA-DPA1, NCK2, EPHB2, ZP4,
IL7, TYK2, CSF1, TNFSF13B, ZNF335, MIF, TNFSF4, BCL2, FGF10, NCK1, CD81, VAV3, IL4, HLA-DMB, LGALS9, TNFRSF13C, ICOSLG, CD55, IL12B, CLCF1, HMGB1, IL23A, PTK2, MIR30B, CCDC88B,
CD3E, IL13, NMB, TIRAP, BMI1, EPO, CD38, NMBR, TFRC, SASH3, CD1D, PNP, ZP3, TLR9, LYN, ANXA1, IL21, MIR21, MEF2C, AGER, NCKAP1L, IL6, HLA-A, IL6ST, PPP3CA,
SLAMF1, CD4, IL12RB2, CD6, TGFBR2, OCSTAMP, PTPRC, CCL19, FCGR3A, CD320, MAPK1, IL18, TRAF6, TMIGD2, CD209, CD274, SLC7A1, MIR181B1, TACR1, IRS2, CD24, SHH, CSF1R, CD46, NR5A2,
HLA-E, CLECL1, NFATC2, LEP, CCR2, IL23R, BTK, TCF3, PYCARD, TNFRSF4, FADD, CD40LG, CD276, GPR183, IL34, AIF1, MPL, IL5, CCL5, PRLR, IL15, FLT3LG, TNFSF13, TAC1, EBI3

GO term: positive regulation of leukocyte proliferation
Any process that activates or increases the frequency, rate or extent of leukocyte proliferation.
Identifier: GO:0070665
Synonyms: up regulation of leukocyte proliferation; up-regulation of leukocyte proliferation; upregulation of leukocyte proliferation
Parent terms: is a positive regulation of cell population proliferation; is a regulation of leukocyte proliferation
Regulates: positively regulates leukocyte proliferation
Child terms with annotated genes: positive regulation of mononuclear cell proliferation (118); positive regulation of mast cell proliferation (1); positive regulation of osteoclast proliferation (3); positive regulation of macrophage proliferation (6)
